# methylated-DNA-[protein]-cysteine S-methyltransferase activity

Organism: Homo sapiens
Source: Gene Ontology annotations
Aspect: molecular function
Evidence codes: IBA biological aspect of ancestor; IEA electronic annotation

Catalysis of the reaction: DNA (containing 6-O-methylguanine) + (protein)-L-cysteine = DNA (without 6-O-methylguanine) + protein S-methyl-L-cysteine.

Genes annotated directly (1):
- MGMT (O-6-methylguanine-DNA methyltransferase): enables, IEA; IBA

Identifier: GO:0003908
Synonyms: DNA-6-O-methylguanine:[protein]-L-cysteine S-methyltransferase activity; MGMT
Parent terms: is a S-methyltransferase activity; is a protein methyltransferase activity
